Organism: Homo sapiens
Source: Enrichr library Virus-Host PPI P-HIPSTer 2020
Set type: human proteins that interact, or are predicted to interact, with a virus or viral protein
Resource: http://phipster.org/

Genes (25):
RBL1, YWHAQ, TERF1, YWHAG, BRCA1, STAT1, PAICS, YWHAE, BCS1L, STAT3, TK1, GRB2, YWHAZ, TERF2, RBL2, ATM, SFN, TAP2, PSMC1, YWHAB, YWHAH, VCP, RB1, PSMC4, SRC

Gene set: Human rhinovirus A13 2C
